Relations of Homo sapiens ARL2BP in MSigDB transcription factor motif sets, through Pathway Commons

ARL2BP has its expression controlled by VSX1.